# Alveolar soft part sarcoma

Organism: Homo sapiens
Source: Human Phenotype Ontology gene annotations

A type of soft tissue sarcoma with a histological appearance reminiscent of alveoli because of its reticulated fibrous stroma enclosing groups of sarcoma cells, which resemble epithelial cells and are enclosed in alveoli walled with connective tissue.

Genes with this phenotype in their diseases (1):
- ASPSCR1 (ASPSCR1 tether for SLC2A4, UBX domain containing): alveolar soft part sarcoma (OMIM:606243)

Identifier: HP:0012218
Parent terms: is a Soft tissue sarcoma
